Set: U-87 MG
Species: Homo sapiens
Database: Enrichr library DepMap CRISPR GeneDependency CellLines 2023
Set type: genes whose CRISPR knockout reduces the fitness of a cancer cell line
Resource: https://depmap.org/

Genes (276):
PSMG1 INTS4 RABL2A ARPP19 RPL15 PYURF UQCRQ NDE1 TLN1 IGHMBP2 APEX2 LCE1F PRDM10 LYSMD1 CSH2 MIDN PRKAR1A MZT2A OR2A14 UBALD2 ZFC3H1 ATP5PF KRT8 CUL2 DDA1
ARMC5 TAF1D SPRR1B SEC23A MDM2 DNAJC30 BARD1 FANCM NIPBL HSBP1 POLQ UPF3A COG6 QRICH1 RELA BRCA2 BLTP2 OR2T2 LIG1 PTBP1 RRN3 PALB2 ACSL3 DCTN1 LSM14A
NPM1 ZNF622 OR2C3 UFC1 YEATS2 RCC1L NACA2 NSMCE4A ADAMTSL5 NAF1 H3-4 DDX19A OR4K1 H2AC25 LYRM2 KRTAP21-1 ZFP36L1 EHMT2 MAP1LC3B RSRC2 SOS1 MBTD1 OR7G2 SPAG5 UBE2S
MT1HL1 FANCF ELMO2 GNL1 ATP5MG VPS4A E2F1 LTN1 RPL36A H2AC7 SEPSECS UBA5 OR4C46 RNF25 PDZD4 KLF16 KMT5B EIF4ENIF1 RPS6KA3 RBIS ATP23 GIGYF2 GCN1 ADAT3 SETD5
RPL23A ASCC3 MARCHF9 MET CDK5RAP3 OR10AG1 FOXO3 WDR70 WDR36 UBR5 TMSB10 RPP25L H3C1 FAAP100 MIX23 PRCC NFATC2IP HNRNPA2B1 CTAGE9 GAB1 ARPC2 EPOP HSF1 TYW1B MGAT1
DLK1 FURIN MEAF6 GATAD2A C18ORF21 TUBB4B RPS10 TLCD1 SIVA1 VPS29 LENG8 DDX39A MED10 NDST1 XAGE3 TUT7 RPL35A H2BC14 ZNRD2 PLG ARHGAP11A ADRM1 PDS5A ICE2 VCF2
PTK2 SEPHS2 SLC25A5 EIF5B GOLT1B H3C4 LCE2C TRIM43 EGLN1 LENG1 NRDC SGO2 CACNB3 BRI3 H3-3B RPL7L1 RPL21 GOLGA6D PRKRIP1 MT1X MED7 ZNG1A KIF22 HAPSTR1 CCDC12
KRTAP10-9 MYB EEF1A1 UFM1 STK11 PTTG1 TADA2A PLEKHM1 NDUFV1 SFTA2 FERMT2 SMG1 CHTF8 SCYL1 CA5A ZNF236 UTP14A PSTK SNRPD3 JUN TMEM151A RSAD1 AVPR1A GOLGA8R CPD
BIRC6 CDC25B GRAP RPL22L1 UBE2O APH1A ZRANB2 KLF10 RSPH9 FOSL1 RPL6 HOXC13 IFITM2 TCERG1 HNRNPA1L2 RPS2 C17orf58 ILK AKAP8L RNF40 RDM1 CCDC87 KDM5C HIKESHI EPCAM
GOLGA6B CD2BP2 RGP1 KRTAP5-1 WAC FAAP24 GOLGA6L6 RPSA CEPT1 SOCS3 PPP1R1A PMM2 USE1 ZMYND8 TWF1 EIF1AY OR10A4 TAF3 NISCH TUBG2 ZZZ3 NKAPD1 MAP2K7 EXTL3 RPL13A
C19orf25 YWHAZ GOLGA8N EEFSEC LRRC37A2 CTTN HEATR3 UFL1 PABIR1 H3C11 TIPARP ZNF593 CEP85 ZFX MTRF1L MRPL14 NFE2L3 SETD2 HIF1AN ZNF730 C3orf38 PTMS POLR1G ATP5MK SLF2
PDCD5
